Organism: Mus musculus
Source: miEAA, miRWalk GO mature

microRNAs (84):
mmu-miR-92a-3p, mmu-miR-541-5p, mmu-miR-425-5p, mmu-miR-709, mmu-miR-291a-3p, mmu-miR-191-5p, mmu-miR-455-3p, mmu-miR-291b-3p, mmu-miR-30d-5p, mmu-miR-29b-3p, mmu-miR-124-3p, mmu-miR-340-5p, mmu-miR-200c-3p, mmu-miR-143-3p, mmu-miR-183-5p, mmu-miR-429-3p, mmu-miR-16-5p, mmu-miR-9-5p, mmu-miR-30e-5p, mmu-miR-146a-5p, mmu-miR-15a-5p, mmu-miR-122-5p, mmu-miR-134-5p, mmu-miR-136-5p, mmu-miR-210-3p,
mmu-miR-451a, mmu-miR-370-3p, mmu-miR-200b-3p, mmu-let-7b-5p, mmu-miR-20a-5p, mmu-miR-1a-3p, mmu-miR-199b-3p, mmu-miR-106b-5p, mmu-miR-294-3p, mmu-miR-295-3p, mmu-mir-29a, mmu-miR-24-3p, mmu-miR-324-3p, mmu-miR-204-5p, mmu-miR-149-5p, mmu-miR-181a-5p, mmu-miR-758-3p, mmu-miR-449a-5p, mmu-mir-100, mmu-miR-96-5p, mmu-miR-141-3p, mmu-miR-34b-5p, mmu-miR-103-3p, mmu-miR-190a-5p, mmu-miR-494-3p,
mmu-miR-511-3p, mmu-miR-20b-5p, mmu-miR-125b-5p, mmu-miR-152-3p, mmu-miR-7b-5p, mmu-miR-133a-3p, mmu-miR-26a-5p, mmu-miR-155-5p, mmu-miR-148a-3p, mmu-miR-301b-3p, mmu-miR-101a-3p, mmu-miR-200a-3p, mmu-miR-222-3p, mmu-miR-302d-3p, mmu-mir-137, mmu-miR-145a-5p, mmu-miR-221-3p, mmu-miR-362-5p, mmu-miR-375-3p, mmu-miR-140-5p, mmu-miR-297a-5p, mmu-miR-181b-5p, mmu-miR-106a-5p, mmu-miR-223-3p, mmu-miR-19b-3p,
mmu-miR-148b-3p, mmu-miR-17-5p, mmu-miR-31-5p, mmu-miR-30a-5p, mmu-miR-93-5p, mmu-miR-205-5p, mmu-miR-219a-5p, mmu-miR-503-5p, mmu-miR-195a-5p

microRNA set: GO0016301 kinase activity
